regulation of hormone secretion
Xenopus tropicalis, Gene Ontology annotations

Any process that modulates the frequency, rate or extent of the regulated release of a hormone from a cell.

Identifier: GO:0046883
Parent terms: is a regulation of cell communication; is a regulation of hormone levels; is a regulation of signaling; is a regulation of secretion by cell
Regulates: regulates hormone secretion
Child terms with annotated genes: regulation of gonadotropin secretion (1); positive regulation of hormone secretion (10); negative regulation of hormone secretion (4); regulation of peptide hormone secretion (18)
Aspect: biological process
Evidence codes: IBA biological aspect of ancestor; IEA electronic annotation

Genes annotated directly (2):
- scg5 (secretogranin V): involved in, IBA
- htr1a (5-hydroxytryptamine (serotonin) receptor 1A, G protein-coupled): acts upstream of or within, IEA

Further genes annotated to more specific terms (21):
LOC101733670, gck, crhbp, npvf, LOC100498032, gcg, foxo1, gip, tfap2b, crh, sstr5, kissr2, adcy8, rfx3, chga, syt7, crh.2, c2cd2l, uqcc2, kiss1r, selenot
